TAFA1 (Homo sapiens): relations recorded in curated interaction databases

TAFA1 interacts with M6PR (IntAct/BioGRID) [PMID 28514442]; NCSTN (BioGRID) [PMID 33961781]; NRXN3 (IntAct/BioGRID) [PMID 28514442, 33961781]; PLXNA1 (BioGRID) [PMID 33961781]; POMGNT2 (BioGRID) [PMID 33961781]; RABGGTB (IntAct/BioGRID) [PMID 25416956]; SEZ6L2 (BioGRID) [PMID 33961781]; ZER1 (IntAct/BioGRID) [PMID 28514442, 33961781].